# hsa-miR-620

Organism: Homo sapiens
Source: Harmonizome dataset TargetScan Predicted Conserved microRNA Targets
Set type: microRNA
Association: target gene-microRNA associations predicted using conserved miRNA seed sequences
Measurement: association by computational motif search

microRNA 620. microRNAs (miRNAs) are short (20-24 nt) non-coding RNAs that are involved in post-transcriptional regulation of gene expression in multicellular organisms by affecting both the stability and translation of mRNAs. miRNAs are transcribed by RNA polymerase II as part of capped and polyadenylated primary transcripts (pri-miRNAs) that can be either protein-coding or non-coding. The primary transcript is cleaved by the Drosha ribonuclease III enzyme to produce an approximately 70-nt stem-loop precursor miRNA (pre-miRNA), which is further cleaved by the cytoplasmic Dicer ribonuclease to generate the mature miRNA and antisense miRNA star (miRNA*) products. The mature miRNA is incorporated into a RNA-induced silencing complex (RISC), which recognizes target mRNAs through imperfect base pairing with the miRNA and most commonly results in translational inhibition or destabilization of the target mRNA. The RefSeq represents the predicted microRNA stem-loop. [provided by RefSeq, Sep 2009] (NCBI Entrez Gene Database, 693205)

Genes (209):
FMO4, ACTBL2, DICER1, STEAP2, CTSE, GLI2, FAM8A1, MARCHF5, SENP5, AFP, BCL11B, PPARD, PCYOX1, KRT40, DENND1B, PIP4K2B, MED17, REPS2, SPTBN1, KDM2A, GCM2, MGA, SLC2A4RG, IQCJ, HS3ST4,
LYZ, CTNS, PRR23C, RDH10, TC2N, CNTN3, KCNA4, PRR11, SLITRK2, OTUD3, CAPRIN1, LIMCH1, SUN2, STC2, FRAT1, PSMA5, UNC5D, TOPBP1, OLFM4, ABCC4, CHSY1, ARAF, EDIL3, LMO3, CCNT2,
KITLG, CELSR2, QTMAN, CPEB2, CUL4B, ARHGEF33, COPS2, ARID1B, DCAF7, OLA1, JMY, SLC9A6, FRAS1, NOL4L, C1orf52, GALNT2, CNGB3, PKIA, HNRNPU, ATOH8, MUC21, EIF4B, PPP3R1, FBXL17, CYSLTR2,
PDE4A, MINAR1, ERAP1, LRRCC1, PALM2AKAP2, SAP130, MAPK14, TCF20, HNRNPC, SORL1, CSNK2A1, PCDH10, ITPK1, ANKRD44, FBXO28, NSD2, TNFSF13, UBE2G1, TNFSF12-TNFSF13, STAU1, PAK6, SGMS1, MPL, TBC1D4, WWC1,
PIK3AP1, NR3C1, STXBP4, SEMA6A, A4GNT, BACE1, APH1A, ELMOD2, NALF2, DAAM2, ZMAT1, ARHGEF4, NEGR1, ITCH, STAT2, FBN1, ADAMTS9, ENY2, HPSE2, CD248, STAG2, MEGF9, CYFIP2, HELZ, CTTNBP2NL,
TM9SF3, DYNLL2, AK2, FAM222A, CEACAM1, SYT11, CLSTN2, THSD7A, ST3GAL3, SORBS1, MAP3K2, MMP16, EPB41L4B, ELP1, IKZF3, GALNT16, CBX1, CDK6, CNNM1, CLDN11, MXD1, CLEC5A, DAB2IP, TGM2, CHD7,
SLC16A14, TRPM7, CLLU1, TSPOAP1, LRP4, TENM4, ANKRD33B, GNL1, ANKRD13C, AMER1, PRR3, MSI1, GPX8, OTULINL, SCAMP5, KIAA1755, GRIN2D, C2orf68, BSN, GPX6, C18orf54, DPY19L3, ZNRF2, ANTXR2, POU2F2,
TNRC6B, RASAL2, FURIN, RBM33, RPRD2, FZD4, IQSEC1, DOK6, FOXO3, SMO, IL6R, ANKRD52, DYRK1A, TFRC, RIMS4, PTPN14, CREB5, L2HGDH, RTN4R, KCNN3, AAK1, CHRM1, RAPH1, GATC, IGFBP5,
RAB6B, LPP, DDAH1, UTP25, MAP3K3, EIF4EBP2, TBC1D15, GRM6, RIMBP2

Link: http://www.targetscan.org/cgi-bin/targetscan/vert_70/targetscan.cgi?mirg=hsa-miR-620
